VSIG1 (Homo sapiens): relations recorded in curated interaction databases

VSIG1 interacts with ABCB8 (IntAct/BioGRID) [PMID 28514442, 33961781]; ACTC1 (BioGRID) [PMID 30890647]; ALG10 (IntAct/BioGRID) [PMID 28514442, 33961781]; AP3S1 (IntAct/BioGRID) [PMID 28514442]; ATP2A3 (IntAct/BioGRID) [PMID 28514442, 33961781]; ATR (IntAct/BioGRID) [PMID 28514442, 33961781]; C4A (IntAct/BioGRID) [PMID 28514442, 33961781]; CDS1 (IntAct/BioGRID) [PMID 28514442, 33961781]; CDS2 (BioGRID) [PMID 33961781]; CERS6 (BioGRID) [PMID 33961781]; CIP2A (BioGRID) [PMID 33961781]; COG4 (IntAct/BioGRID) [PMID 28514442, 33961781]; COG5 (IntAct/BioGRID) [PMID 28514442]; COG6 (IntAct/BioGRID) [PMID 28514442]; COQ5 (IntAct/BioGRID) [PMID 28514442, 33961781]; CYP20A1 (IntAct/BioGRID) [PMID 28514442, 33961781]; DAGLB (IntAct/BioGRID) [PMID 28514442, 33961781]; DEPDC1 (IntAct/BioGRID) [PMID 28514442, 33961781]; EMP3 (IntAct/BioGRID) [PMID 32296183]; EXOG (IntAct/BioGRID) [PMID 28514442, 33961781]; FANCL (IntAct/BioGRID) [PMID 28514442, 33961781]; GHITM (IntAct/BioGRID) [PMID 28514442, 33961781]; GK (IntAct/BioGRID) [PMID 28514442]; GLMN (IntAct/BioGRID) [PMID 28514442]; GPN3 (IntAct/BioGRID) [PMID 28514442, 33961781].
VSIG1 interacts with H1-1 (IntAct/BioGRID) [PMID 30021884]; H1-2 (IntAct/BioGRID) [PMID 30021884]; H1-5 (IntAct/BioGRID) [PMID 30021884]; HEATR1 (BioGRID) [PMID 33961781]; HGFAC (IntAct/BioGRID) [PMID 32296183]; HUS1 (IntAct/BioGRID) [PMID 28514442, 33961781]; INTS2 (IntAct/BioGRID) [PMID 28514442, 33961781]; INTS4 (IntAct/BioGRID) [PMID 28514442, 33961781]; INTS7 (IntAct/BioGRID) [PMID 28514442, 33961781]; IP6K1 (IntAct/BioGRID) [PMID 28514442, 33961781]; KIDINS220 (IntAct/BioGRID) [PMID 28514442, 33961781]; MDN1 (IntAct/BioGRID) [PMID 28514442, 33961781]; MFN2 (IntAct/BioGRID) [PMID 28514442, 33961781]; MTCH1 (BioGRID) [PMID 33961781]; NF1 (IntAct/BioGRID) [PMID 28514442, 33961781]; NINJ2 (IntAct/BioGRID) [PMID 32296183]; NLRX1 (IntAct/BioGRID) [PMID 28514442, 33961781]; PPP2R5E (IntAct/BioGRID) [PMID 28514442, 33961781]; RANBP6 (IntAct/BioGRID) [PMID 28514442, 33961781]; RRP1 (IntAct/BioGRID) [PMID 28514442, 33961781]; RTN4 (IntAct/BioGRID) [PMID 28514442, 33961781]; RUFY1 (IntAct/BioGRID) [PMID 28514442]; SAAL1 (BioGRID) [PMID 33961781]; SFXN5 (IntAct/BioGRID) [PMID 28514442]; SLC22A18 (IntAct/BioGRID) [PMID 28514442].
VSIG1 interacts with SLC25A17 (IntAct/BioGRID) [PMID 28514442, 33961781]; SLC35F2 (IntAct/BioGRID) [PMID 28514442, 33961781]; SLC9A6 (BioGRID) [PMID 33961781]; TARBP1 (IntAct/BioGRID) [PMID 28514442, 33961781]; TBCD (IntAct/BioGRID) [PMID 28514442, 33961781]; TIMELESS (IntAct/BioGRID) [PMID 28514442, 33961781]; TMEM160 (IntAct/BioGRID) [PMID 28514442, 33961781]; TMEM165 (BioGRID) [PMID 33961781]; TNPO2 (IntAct/BioGRID) [PMID 28514442, 33961781]; TNPO3 (IntAct/BioGRID) [PMID 28514442, 33961781]; TTI1 (IntAct/BioGRID) [PMID 28514442, 33961781]; TUBA4A (IntAct/BioGRID) [PMID 28514442]; TUBB3 (IntAct/BioGRID) [PMID 28514442]; TUBGCP4 (IntAct/BioGRID) [PMID 28514442, 33961781]; UBE4A (IntAct/BioGRID) [PMID 28514442, 33961781]; UFSP2 (BioGRID) [PMID 33961781]; UPK1B (IntAct/BioGRID) [PMID 32296183]; URB2 (IntAct/BioGRID) [PMID 28514442, 33961781]; UTP20 (IntAct/BioGRID) [PMID 28514442, 33961781]; XPO7 (IntAct/BioGRID) [PMID 28514442, 33961781]; XPR1 (IntAct/BioGRID) [PMID 28514442, 33961781].